Organism: Homo sapiens
Source: DrugCentral

Targets (4):
- MAOA (monoamine oxidase A): pKi 5.01; enzyme
- ACHE (acetylcholinesterase (Yt blood group)): pIC50 7.72; enzyme
- BCHE (butyrylcholinesterase): pIC50 5.32; enzyme
- MAOB (monoamine oxidase B): inhibitor; mechanism of action; pKi 6.15; enzyme

Compound: rasagiline
